Organism: Homo sapiens
Source: Human Phenotype Ontology gene annotations

Genes with this phenotype in their diseases (74):
- USP8 (ubiquitin specific peptidase 8): Cushing disease (ORPHA:96253, occasional)
- EIF2B2 (eukaryotic translation initiation factor 2B subunit beta): leukoencephalopathy with vanishing white matter 2 (OMIM:620312, 1/1)
- PROK2 (prokineticin 2): Normosmic congenital hypogonadotropic hypogonadism (ORPHA:432, frequent)
- EIF2B1 (eukaryotic translation initiation factor 2B subunit alpha): leukoencephalopathy with vanishing white matter 1 (OMIM:603896)
- MSH4 (mutS homolog 4): premature ovarian failure 20 (OMIM:619938, 2/2); 46,XX gonadal dysgenesis (ORPHA:243, occasional)
- PSMC3IP (PSMC3 interacting protein): 46,XX gonadal dysgenesis (ORPHA:243, occasional)
- TBL1X (transducin beta like 1 X-linked): hypothyroidism, congenital, nongoitrous, 8 (OMIM:301033)
- BPTF (bromodomain PHD finger transcription factor): 17q24.2 microdeletion syndrome (ORPHA:529962, occasional)
- HSF2BP (heat shock transcription factor 2 binding protein): premature ovarian failure 19 (OMIM:619245, 3/3)
- ZSWIM7 (zinc finger SWIM-type containing 7): 46,XX gonadal dysgenesis (ORPHA:243, occasional)
- FGF8 (fibroblast growth factor 8): Normosmic congenital hypogonadotropic hypogonadism (ORPHA:432, frequent)
- NOBOX (NOBOX oogenesis homeobox): premature ovarian failure 5 (OMIM:611548, 9/12)
- TP63 (tumor protein p63): premature ovarian failure 21 (OMIM:620311, 10/15)
- TACR3 (tachykinin receptor 3): Normosmic congenital hypogonadotropic hypogonadism (ORPHA:432, frequent)
- PROKR2 (prokineticin receptor 2): Normosmic congenital hypogonadotropic hypogonadism (ORPHA:432, frequent)
- AIP (AHR interacting HSP90 co-chaperone): Acromegaly (ORPHA:963, occasional)
- PSMD12 (proteasome 26S subunit, non-ATPase 12): 17q24.2 microdeletion syndrome (ORPHA:529962, occasional)
- HS6ST1 (heparan sulfate 6-O-sulfotransferase 1): Normosmic congenital hypogonadotropic hypogonadism (ORPHA:432, frequent)
- RCBTB1 (RCC1 and BTB domain containing protein 1): RCBTB1-related retinopathy (OMIM:617175, 1/5)
- MPV17 (mitochondrial inner membrane protein MPV17): mitochondrial DNA depletion syndrome 6 (hepatocerebral type) (OMIM:256810, 1/1)
- DUSP6 (dual specificity phosphatase 6): Normosmic congenital hypogonadotropic hypogonadism (ORPHA:432, frequent)
- DIAPH2 (diaphanous related formin 2): premature ovarian failure 2A (OMIM:300511, 2/2)
- ERAL1 (Era like 12S mitochondrial rRNA chaperone 1): Perrault syndrome 6 (OMIM:617565, 1/2)
- LHB (luteinizing hormone subunit beta): hypogonadotropic hypogonadism 23 with or without anosmia (OMIM:228300)
- LMNA (lamin A/C): Autosomal semi-dominant severe lipodystrophic laminopathy (ORPHA:280365, frequent); Atypical Werner syndrome (ORPHA:79474, very frequent); Familial partial lipodystrophy, Dunnigan type (ORPHA:2348, frequent)
- EIF2B3 (eukaryotic translation initiation factor 2B subunit gamma): leukoencephalopathy with vanishing white matter 3 (OMIM:620313, 1/1)
- WDR11 (WD repeat domain 11): Normosmic congenital hypogonadotropic hypogonadism (ORPHA:432, frequent)
- MEIOB (meiosis specific with OB-fold): premature ovarian failure 23 (OMIM:620686, 1/2)
- FIGLA (folliculogenesis specific bHLH transcription factor): 46,XX gonadal dysgenesis (ORPHA:243, occasional); premature ovarian failure 6 (OMIM:612310)
- NR3C1 (nuclear receptor subfamily 3 group C member 1): Cushing disease (ORPHA:96253, occasional)
- MRPS22 (mitochondrial ribosomal protein S22): 46,XX gonadal dysgenesis (ORPHA:243, occasional)
- GNRHR (gonadotropin releasing hormone receptor): Normosmic congenital hypogonadotropic hypogonadism (ORPHA:432, frequent)
- PPARG (peroxisome proliferator activated receptor gamma): PPARG-related familial partial lipodystrophy (ORPHA:79083, frequent)
- BNC1 (basonuclin zinc finger protein 1): 46,XX gonadal dysgenesis (ORPHA:243, occasional)
- SYCP2L (synaptonemal complex protein 2 like): premature ovarian failure 24 (OMIM:620840, 1/2)
- ATRX (ATRX chromatin remodeler): Cushing disease (ORPHA:96253, occasional)
- KASH5 (KASH domain containing 5): Primary Ovarian Insufficiency 22 (OMIM:620548, 2/2)
- KISS1 (KiSS-1 metastasis suppressor): Normosmic congenital hypogonadotropic hypogonadism (ORPHA:432, frequent)
- MGA (MAX dimerization protein MGA): Premature Ovarian Failure 26 (OMIM:621065, 23/28)
- TKT (transketolase): Transketolase deficiency (ORPHA:488618, occasional)
- GNRH1 (gonadotropin releasing hormone 1): Normosmic congenital hypogonadotropic hypogonadism (ORPHA:432, frequent)
- CDH23 (cadherin related 23): Cushing disease (ORPHA:96253, occasional)
- ERCC6 (ERCC excision repair 6, chromatin remodeling factor): premature ovarian failure 11 (OMIM:616946, 6/6)
- FGF17 (fibroblast growth factor 17): Normosmic congenital hypogonadotropic hypogonadism (ORPHA:432, frequent)
- CHD7 (chromodomain helicase DNA binding protein 7): Normosmic congenital hypogonadotropic hypogonadism (ORPHA:432, frequent)
- HAMP (hepcidin antimicrobial peptide): hemochromatosis type 2B (OMIM:613313, 2/2)
- WRN (WRN RecQ like helicase): Werner syndrome (ORPHA:902, occasional)
- EIF2B4 (eukaryotic translation initiation factor 2B subunit delta): leukoencephalopathy with vanishing white matter 4 (OMIM:620314, 1/2)
- TAC3 (tachykinin precursor 3): Normosmic congenital hypogonadotropic hypogonadism (ORPHA:432, frequent)
- RNF216 (ring finger protein 216): cerebellar ataxia-hypogonadism syndrome (OMIM:212840, 2/4)
- NUP107 (nucleoporin 107): 46,XX gonadal dysgenesis (ORPHA:243, occasional)
- PAPSS2 (3'-phosphoadenosine 5'-phosphosulfate synthase 2): spondyloepimetaphyseal dysplasia, PAPSS2 type (OMIM:612847)
- BRAF (B-Raf proto-oncogene, serine/threonine kinase): Cushing disease (ORPHA:96253, occasional)
- SPIDR (scaffold protein involved in DNA repair): 46,XX gonadal dysgenesis (ORPHA:243, occasional)
- C14orf39 (chromosome 14 open reading frame 39): premature ovarian failure 18 (OMIM:619203, 1/1)
- NSMF (NMDA receptor synaptonuclear signaling and neuronal migration factor): Normosmic congenital hypogonadotropic hypogonadism (ORPHA:432, frequent)
- NR5A1 (nuclear receptor subfamily 5 group A member 1): premature ovarian failure 7 (OMIM:612964, 1/9); 46,XX gonadal dysgenesis (ORPHA:243, occasional)
- EMX2 (empty spiracles homeobox 2): Normosmic congenital hypogonadotropic hypogonadism (ORPHA:432, frequent)
- FANCM (FA complementation group M): primary ovarian insufficiency 15 (OMIM:618096, 1/2)
- FOXL2 (forkhead box L2): Blepharophimosis-ptosis-epicanthus inversus syndrome plus (ORPHA:572333, occasional); premature ovarian failure 3 (OMIM:608996)
- FGFR1 (fibroblast growth factor receptor 1): Normosmic congenital hypogonadotropic hypogonadism (ORPHA:432, frequent)
- POLG (DNA polymerase gamma, catalytic subunit): progressive external ophthalmoplegia with mitochondrial DNA deletions, autosomal recessive 1 (OMIM:258450, 1/1); progressive external ophthalmoplegia with mitochondrial DNA deletions, autosomal dominant 1 (OMIM:157640)
- POLR3H (RNA polymerase III subunit H): 46,XX gonadal dysgenesis (ORPHA:243, occasional)
- PRKAR1A (protein kinase cAMP-dependent type I regulatory subunit alpha): pigmented nodular adrenocortical disease, primary, 1 (OMIM:610489, 1/4)
- GALT (galactose-1-phosphate uridylyltransferase): Classic galactosemia (ORPHA:79239, frequent)
- TP53 (tumor protein p53): Cushing disease (ORPHA:96253, occasional)
- NHLH2 (nescient helix-loop-helix 2): Normosmic congenital hypogonadotropic hypogonadism (ORPHA:432, frequent)
- BMP15 (bone morphogenetic protein 15): ovarian dysgenesis 2 (OMIM:300510); 46,XX gonadal dysgenesis (ORPHA:243, occasional)
- GPR101 (G protein-coupled receptor 101): Acromegaly (ORPHA:963, occasional)
- KISS1R (KISS1 receptor): Normosmic congenital hypogonadotropic hypogonadism (ORPHA:432, frequent)
- FSHR (follicle stimulating hormone receptor): 46,XX gonadal dysgenesis (ORPHA:243, occasional)
- USP48 (ubiquitin specific peptidase 48): Cushing disease (ORPHA:96253, occasional)
- SPRY4 (sprouty RTK signaling antagonist 4): Normosmic congenital hypogonadotropic hypogonadism (ORPHA:432, frequent)
- LARS2 (leucyl-tRNA synthetase 2, mitochondrial): Perrault syndrome 4 (OMIM:615300, 2/10)

Phenotype: Secondary amenorrhea
Identifier: HP:0000869
Synonyms: Previous menstrual periods stop
Parent terms: is a Amenorrhea
